Organism: Homo sapiens
Source: Human Phenotype Ontology gene annotations

Genes with this phenotype in their diseases (7):
- SLC25A13 (solute carrier family 25 member 13): neonatal intrahepatic cholestasis due to citrin deficiency (OMIM:605814, 3/3); Neonatal intrahepatic cholestasis due to citrin deficiency (ORPHA:247598, frequent)
- TFAM (transcription factor A, mitochondrial): mitochondrial DNA depletion syndrome 15 (hepatocerebral type) (OMIM:617156, 2/2)
- HPD (4-hydroxyphenylpyruvate dioxygenase): Tyrosinemia type 3 (ORPHA:69723, very frequent); tyrosinemia type III (OMIM:276710, 5/5); hawkinsinuria (OMIM:140350, 2/2)
- MPV17 (mitochondrial inner membrane protein MPV17): mitochondrial DNA depletion syndrome 6 (hepatocerebral type) (OMIM:256810, 4/4)
- TAT (tyrosine aminotransferase): tyrosinemia type II (OMIM:276600)
- FAH (fumarylacetoacetate hydrolase): tyrosinemia type I (OMIM:276700)
- BCS1L (BCS1 ubiquinol-cytochrome c reductase complex chaperone): mitochondrial complex III deficiency nuclear type 1 (OMIM:124000, 1/2)

Phenotype: Hypertyrosinemia
The concentration of tyrosine in the blood circulation is above the upper limit of normal.
Identifier: HP:0003231
Synonyms: Elevated tyrosine concentration; Elevated tyrosine level; Elevated tyrosine level in blood; Increased tyrosine concentration; Increased tyrosine in blood; Increased tyrosine level
Parent terms: is a Abnormal circulating tyrosine concentration
